Structure: embryonic central brain
Species: Drosophila melanogaster
Database: Alliance of Genome Resources curated wild-type expression
Description: Brain of the embryo that excludes the optic lobes. It includes the protocerebrum, deutocerebrum and tritocerebrum.
Identifier: FBbt:00005662
Parent terms: is a anterior ectoderm derivative; is a central brain; part of embryonic brain
Child terms with annotated genes: embryonic deutocerebrum (8); embryonic tritocerebrum (5); mushroom body primordium (23); embryonic central brain glial cell (196); embryonic pars intercerebralis (32)

Genes expressed here (57):
- ZnT41F (Zinc transporter 41F): (embryonic stage 15, RNA in situ); (embryonic stage 14, RNA in situ); 2 more
- cas (castor): (embryonic stage 16, RNA in situ); (embryonic stage 13, RNA in situ); 2 more
- naz (nazgul): (embryonic stage 14, RNA in situ); (embryonic stage 16, RNA in situ); 2 more
- Gs2 (Glutamine synthetase 2): (embryonic stage 16, RNA in situ); (embryonic stage 15, RNA in situ); 2 more
- HGTX (HGTX): (embryonic stage 13, RNA in situ); (embryonic stage 16, RNA in situ); 2 more
- su(Hw) (suppressor of Hairy wing): (embryonic stage 15, RNA in situ); (embryonic stage 14, RNA in situ); 2 more
- erm (earmuff): (embryonic stage 15, RNA in situ); (embryonic stage 16, RNA in situ); 2 more
- CG32204 (uncharacterized protein): (embryonic stage 14, RNA in situ); (embryonic stage 13, RNA in situ); 2 more
- kn (knot): (embryonic stage 14, RNA in situ); (embryonic stage 15, RNA in situ); 2 more
- Ets65A (Ets at 65A): (embryonic stage 15, RNA in situ); (embryonic stage 14, RNA in situ); 2 more
- L (Lobe): (embryonic stage 13, RNA in situ); (embryonic stage 14, RNA in situ); 2 more
- CG32432 (uncharacterized protein): (embryonic stage 16, RNA in situ); (embryonic stage 15, RNA in situ); 2 more
- vn (vein): (embryonic stage 14, RNA in situ) PMID:12646129; (embryonic stage 12, RNA in situ) PMID:12646129; 5 more
- CG5160 (uncharacterized protein): (embryonic stage 15, RNA in situ); (embryonic stage 16, RNA in situ); 2 more
- rept (reptin): (embryonic stage 13, RNA in situ); (embryonic stage 15, RNA in situ); 2 more
- Klc (Kinesin light chain): (embryonic stage 16, RNA in situ); (embryonic stage 13, RNA in situ); 2 more
- nvy (nervy): (embryonic stage 15, RNA in situ); (embryonic stage 13, RNA in situ); 2 more
- vir-1 (virus-induced RNA 1): (embryonic stage 14, RNA in situ); (embryonic stage 13, RNA in situ); 2 more
- repo (reversed polarity): (embryonic stage 14, RNA in situ); (embryonic stage 16, RNA in situ); 2 more
- CG13318 (uncharacterized protein): (embryonic stage 15, RNA in situ); (embryonic stage 14, RNA in situ); 2 more
- timeout (timeout): (embryonic stage 15, RNA in situ); (embryonic stage 13, RNA in situ); 2 more
- toy (twin of eyeless): (embryonic stage 16, RNA in situ); (embryonic stage 14, RNA in situ); 2 more
- Trax (Translin associated factor X): (embryonic stage 12, RNA in situ); (embryonic stage 11, RNA in situ)
- Fur1 (Furin 1): (embryonic stage 16, RNA in situ); (embryonic stage 15, RNA in situ); 2 more
- WRNexo (WRN exonuclease): (embryonic stage 14, RNA in situ); (embryonic stage 15, RNA in situ); 2 more
- ase (asense): (embryonic stage 16, RNA in situ); (embryonic stage 14, RNA in situ); 2 more
- l(1)sc (lethal of scute): (embryonic stage 13, RNA in situ); (embryonic stage 15, RNA in situ); 2 more
- rg (rugose): (embryonic stage 15, RNA in situ); (embryonic stage 14, RNA in situ); 2 more
- Tsp (Thrombospondin): (embryonic stage 14, RNA in situ); (embryonic stage 13, RNA in situ); 2 more
- CG42232 (uncharacterized protein): (embryonic stage 15, RNA in situ); (embryonic stage 13, RNA in situ); 2 more
- klu (klumpfuss): (embryonic stage 16, RNA in situ); (embryonic stage 13, RNA in situ); 2 more
- Ran (Ran): (embryonic stage 12, RNA in situ); (embryonic stage 11, RNA in situ)
- AstA (Allatostatin A): (embryonic stage 15, RNA in situ); (embryonic stage 14, RNA in situ); 2 more
- CG3630 (uncharacterized protein): (embryonic stage 16, RNA in situ); (embryonic stage 14, RNA in situ); 2 more
- CG11164 (uncharacterized protein): (embryonic stage 14, RNA in situ); (embryonic stage 15, RNA in situ); 2 more
- CG2310 (uncharacterized protein): (embryonic stage 14, RNA in situ); (embryonic stage 16, RNA in situ); 2 more
- insc (inscuteable): (embryonic stage 13, RNA in situ); (embryonic stage 14, RNA in situ); 2 more
- ato (atonal): (embryonic stage 14, RNA in situ); (embryonic stage 15, RNA in situ); 5 more
- CG30116 (uncharacterized protein): (embryonic stage 13, RNA in situ); (embryonic stage 16, RNA in situ); 2 more
- link (link): (embryonic stage 15, RNA in situ); (embryonic stage 13, RNA in situ); 2 more
- slow (slowdown): (embryonic stage 13, RNA in situ); (embryonic stage 14, RNA in situ); 2 more
- CG1463 (uncharacterized protein): (embryonic stage 13, RNA in situ); (embryonic stage 16, RNA in situ); 2 more
- mub (mushroom-body expressed): (embryonic stage 14, RNA in situ); (embryonic stage 15, RNA in situ); 2 more
- Cph (Chronophage): (embryonic stage, in situ reporter) PMID:36069896
- mirr (mirror): (embryonic stage 16, RNA in situ); (embryonic stage 14, RNA in situ); 2 more
- fuss (fussel): (embryonic stage 13, RNA in situ); (embryonic stage 15, RNA in situ); 2 more
- rho (rhomboid): (embryonic stage 10, in situ reporter) PMID:12646129; (embryonic stage 15, in situ reporter) PMID:12646129; 12 more
- sti (sticky): (embryonic stage 16, RNA in situ); (embryonic stage 14, RNA in situ); 2 more
- CG12702 (uncharacterized protein): (embryonic stage 16, RNA in situ); (embryonic stage 13, RNA in situ); 2 more
- moody (moody): (embryonic stage 14, RNA in situ); (embryonic stage 15, RNA in situ); 2 more
- insv (insensitive): (embryonic stage 15, RNA in situ); (embryonic stage 14, RNA in situ); 2 more
- gwl (greatwall): (embryonic stage 14, RNA in situ); (embryonic stage 16, RNA in situ); 2 more
- D (Dichaete): (embryonic stage 16, RNA in situ); (embryonic stage 14, RNA in situ); 2 more
- La (La autoantigen-like): (embryonic stage 15, RNA in situ); (embryonic stage 14, RNA in situ); 2 more
- NPFR (Neuropeptide F receptor): (embryonic stage 15, RNA in situ); (embryonic stage 13, RNA in situ); 2 more
- CG3436 (uncharacterized protein): (embryonic stage 12, RNA in situ); (embryonic stage 11, RNA in situ)
- Nos (Nitric oxide synthase): (embryonic stage 15, RNA in situ); (embryonic stage 13, RNA in situ); 2 more

Further genes annotated to more specific terms (211):
Acf, Acn, Agps, Antp, asf1, asp, Atu, babos, Bap111, Bap60, barr, bib, brat, Brd7-9, btd, Bub3, Bx, cac, CASK, Cdk1, CG10479, CG10702, CG11122, CG11426, CG11670,
CG11902, CG12592, CG13305, CG13912, CG14042, CG15765, CG1663, CG17786, CG18599, CG31122, CG31365, CG3168, CG32809, CG33158, CG3408, CG3618, CG4213, CG42342, CG42724, CG43066, CG4476, CG44774, CG45075, CG4829, CG4854,
CG6126, CG6693, CG6791, CG7379, CG8142, CG9135, CG9588, chn, Cnb, comm2, Ctr9, cutlet, CycB, CycB3, CycE, dac, dati, dbo, Delta, DIP-beta, dmrt99B, dnk, dock, dpa, dpn,
dUTPase, E(spl)m7-HLH, E(spl)m8-HLH, E(spl)mdelta-HLH, E(spl)mgamma-HLH, E2f1, edl, ems, ey, Faa, Fas2, fd102C, fd59A, feo, fkh, fzy, Galphai, gb, Gcn5, Gcna, Gdi, geminin, Glos, GluRIA, Gnf1,
hb, hd, heph, hkb, HLH4C, homer, Hsp27, hth, Ibf2, Ipo9, Klp61F, Klp67A, Kr-h1, kuk, l(3)neo38, lab, Lim3, Lmx1a, lncRNA:roX1, loqs, M1BP, Map60, mars, Mcm5, Mdr65,
MED17, mei-38, Mes2, metro, Mink, mira, moi, mor, msps, ncd, nerfin-1, NetB, neur, Nhe2, nolo, nrv2, Oli, Optix, Orc2, Orc5, path, pav, PCNA, pita, Pitslre,
Poc1, pod1, PolD1, Poxn, Ppa, prc, pros, Prp16, Ptp69D, Ptx1, qtc, RanGAP, Rbf, Rcc1, RhoGAP71E, RhoGEF4, rngo, RnrL, RnrS, Rrp1, rump, Rx, S, salr, scra,
Set, Set8, Sf3b6, Sirup, siz, skl, Slbp, sle, SMC2, sna, Sox102F, SoxN, SP555, Sulf1, sv, TfAP-2, Tgs1, tll, Tmx3, Toll-6, TP53INP, Traf4, trbl, Ts, Tsp42Ee,
twz, Uba1, uzip, Vsx1, vvl, wech, x16, ZAP3, zfh1, zld, zyd
